Organism: Homo sapiens
Source: Enrichr
Each entry lists genes mapped to variants associated with a trait.

LPL, SLCO1A2, ADRB1, ADRB2, ADRB3 (Nadolol)
CBX1, EHMT2, MAPK1, ADRA1A, CACNA1H (Naftopidil)
OPRD1, CYP2D6, OPRK1, CYP1A2, OPRM1, CYP3A4 (Nalbuphine)
SIGMAR1, OPRD1, OPRK1, DBH, BAX, OPRM1, GCG, TAC1 (Naltrexone)
HTR1F, HTR1D, HTR1E, HTR1B, HTR1A (Naratriptan)
CYSLTR2, HSP90AA1, CYSLTR1, FPR1, GLCCI1, PTGDR (Nedocromil)
GYPA, CXCR4, SLC2A4, RLN2, PIK3CG (Neomycin)
CYP2C9, KCNJ11, G6PD, ABCC9, CYP2C19 (Nicorandil)
BST1, LDHA, PARP1, SIRT5, SIRT1, SIRT3 (Nicotinamide)
AR, CYP2C9, CYP2D6, CYP1A2, CYP3A4, KLK3, CYP2C19, NFE2L2 (Nilutamide)
ABCB1, CACNA2D1, AGTR1, CACNG1, KCNN4, CACNA1D, CACNA1F, KCNH2 (Nitrendipine)
AR, CYP2C9, ALOX15, CYP1A2, TRPV1, CYP3A4 (Nonivamide)
AR, TRPC6, TRPC3, PGR, ESR1 (Norgestimate)
AR, HSPA5, SRD5A1, PGR, ESR1, NFE2L2, SHBG (Norgestrel)
SIGMAR1, CYP2C9, CYP3A4, HIF1A, CYP2C19 (Noscapine)
HRH1, S100A2, S100A1, S100A13, S100B, S100A12 (Olopatadine)
NRAS, ERBB2, MET, KRAS, EGFR (Osimertinib)
HRH1, CYP2D6, CYP3A4, HIF1A, KCNH2, CACNA1H (Oxatomide)
LIPE, ALDH1A1, HPGD, HTT, CYP1A2 (Oxybenzone)
CHRM3, CHRM4, CHRM1, CHRM2, CHRM5, CYP2D6, CYP3A4 (Oxybutynin)
SMAD3, AR, BAZ2B, RORC, NFE2L2, METAP2 (Oxyquinoline)
FDPS, CXCL8, CD86, CASR, CYP2C8 (Pamidronate)
CHRM3, CHRNA2, CHRNA1, CHRNA4, CHRM2 (Pancuronium)
ATP4A, VDR, ABCB1, MAPT, GCG, CYP3A5, CYP2C19 (Pantoprazole)
PTK2B, JAK3, TYK2, JAK1, JAK2 (Peficitinib)
CPT1B, CPT1A, CPT2, CYP2D6, CYP1A2, CYP3A4, CYP2C19 (Perhexiline)
NPM1, RB1, FES, ROS1, TP53, ALK, EML4 (PF 06463922)
PROC, VKORC1, PPARA, EPHX1, CYP4F2, STX4, CYP2C19 (Phenprocoumon)
KCNJ11, ABCC8, ABCC9, CALCA, CYP3A4 (Pinacidil)
ADRB1, GLA, HTR2A, ADRB2, HTR2B, HTR1A (Pindolol)
HRH1, HTR1D, HTR1B, HTR2A, DRD2, HTR1A (Pipamperone)
FEN1, KMT2A, HTT, TOP2A, POLK, USP1, GLS, ABCC1 (Pirarubicin)
CHRM3, CHRM4, CHRM1, CHRM2, CHRM5, CYP2D6, EHMT2, DRD1 (Pirenzepine)
AR, SLC12A1, SLC12A2, EHMT2, HIF1A, HSD17B10 (Piretanide)
CCR2, KMT2A, CXCR4, ACKR3, CCR4, MEN1 (Plerixafor)
IL5, MUC2, CYSLTR2, CYSLTR1, TNF, RNASE3, NFKB1 (Pranlukast)
CYP2C9, P2RY12, NTRK1, CYP2B6, CYP3A4, CYP3A5, PEAR1, CYP2C19 (Prasugrel)
AR, ANXA1, PLA2G1B, NR3C1, NFE2L2 (Prednicarbate)
PDF, SLC22A1, CYP3A4, CYP2C19, DHFR (Proguanil)
CHRM3, CHRM4, CHRM1, CHRM2, CYP2D6, CYP1A2 (Propantheline)

Collection: MAGMA Drugs and Diseases
